# 15705876-TableS6

Organism: Homo sapiens
Source: Harmonizome dataset GeneSigDB Published Gene Signatures
Set type: PubMedID
Association: gene-PubMedID associations by PubMedID of publication reporting gene signature
Measurement: association by data aggregation

Genes (98):
- ADAM17 (ADAM metallopeptidase domain 17)
- AKT1 (AKT serine/threonine kinase 1)
- AKT2 (AKT serine/threonine kinase 2)
- ARHGDIB (Rho GDP dissociation inhibitor beta)
- BAX (BCL2 associated X, apoptosis regulator)
- BIRC5 (baculoviral IAP repeat containing 5)
- BRAF (B-Raf proto-oncogene, serine/threonine kinase)
- CASP3 (caspase 3)
- CCNB1 (cyclin B1)
- CCND2 (cyclin D2)
- CCND3 (cyclin D3)
- CCNE1 (cyclin E1)
- CDC16 (cell division cycle 16)
- CDC25A (cell division cycle 25A)
- CDC27 (cell division cycle 27)
- CDC37 (cell division cycle 37, HSP90 cochaperone)
- CDC6 (cell division cycle 6)
- CDK1 (cyclin dependent kinase 1)
- CDK10 (cyclin dependent kinase 10)
- CDK13 (cyclin dependent kinase 13)
- CDK16 (cyclin dependent kinase 16)
- CDK2 (cyclin dependent kinase 2)
- CDK4 (cyclin dependent kinase 4)
- CDK5R1 (cyclin dependent kinase 5 regulatory subunit 1)
- CDK6 (cyclin dependent kinase 6)
- CDK7 (cyclin dependent kinase 7)
- CLK3 (CDC like kinase 3)
- COL16A1 (collagen type XVI alpha 1 chain)
- CSE1L (chromosome segregation 1 like)
- DAP3 (death associated protein 3)
- DAXX (death domain associated protein)
- DDIT3 (DNA damage inducible transcript 3)
- DFFA (DNA fragmentation factor subunit alpha)
- E2F1 (E2F transcription factor 1)
- EGF (epidermal growth factor)
- EPHB4 (EPH receptor B4)
- EPS15 (epidermal growth factor receptor pathway substrate 15)
- ERBB2 (erb-b2 receptor tyrosine kinase 2)
- ERCC3 (ERCC excision repair 3, TFIIH core complex helicase subunit)
- FGD1 (FYVE, RhoGEF and PH domain containing 1)
- FGF6 (fibroblast growth factor 6)
- FGF8 (fibroblast growth factor 8)
- FGF9 (fibroblast growth factor 9)
- FN1 (fibronectin 1)
- GRB10 (growth factor receptor bound protein 10)
- HDGF (heparin binding growth factor)
- IFNAR2 (interferon alpha and beta receptor subunit 2)
- IGF2R (insulin like growth factor 2 receptor)
- ILK (integrin linked kinase)
- ITGA9 (integrin subunit alpha 9)
- ITGB3BP (integrin subunit beta 3 binding protein)
- ITGB6 (integrin subunit beta 6)
- KISS1 (KiSS-1 metastasis suppressor)
- KRT10 (keratin 10)
- LRPAP1 (LDL receptor related protein associated protein 1)
- LRRC14 (leucine rich repeat containing 14)
- MAPK10 (mitogen-activated protein kinase 10)
- MAPK12 (mitogen-activated protein kinase 12)
- MAPK14 (mitogen-activated protein kinase 14)
- MAPRE1 (microtubule associated protein RP/EB family member 1)
- MFNG (MFNG O-fucosylpeptide 3-beta-N-acetylglucosaminyltransferase)
- MIF (macrophage migration inhibitory factor)
- MMP19 (matrix metallopeptidase 19)
- MMP8 (matrix metallopeptidase 8)
- MSH2 (mutS homolog 2)
- MSH6 (mutS homolog 6)
- MST1 (macrophage stimulating 1)
- MTA1 (metastasis associated 1)
- NF2 (NF2, moesin-ezrin-radixin like (MERLIN) tumor suppressor)
- NID1 (nidogen 1)
- NTRK1 (neurotrophic receptor tyrosine kinase 1)
- PAK1 (p21 (RAC1) activated kinase 1)
- PCNA (proliferating cell nuclear antigen)
- PDCD10 (programmed cell death 10)
- PDGFRB (platelet derived growth factor receptor beta)
- PLAU (plasminogen activator, urokinase)
- PLK1 (polo like kinase 1)
- PRKDC (protein kinase, DNA-activated, catalytic subunit)
- PTK2B (protein tyrosine kinase 2 beta)
- PURA (purine rich element binding protein A)
- RAD51 (RAD51 recombinase)
- RAF1 (Raf-1 proto-oncogene, serine/threonine kinase)
- RARA (retinoic acid receptor alpha)
- RFC5 (replication factor C subunit 5)
- RHOQ (ras homolog family member Q)
- RPA1 (replication protein A1)
- SEPTIN7 (septin 7)
- TGFB2 (transforming growth factor beta 2)
- THBS1 (thrombospondin 1)
- TIMP2 (TIMP metallopeptidase inhibitor 2)
- TIMP4 (TIMP metallopeptidase inhibitor 4)
- TOP2A (DNA topoisomerase II alpha)
- TP53BP2 (tumor protein p53 binding protein 2)
- TRAF6 (TNF receptor associated factor 6)
- VCAN (versican)
- WEE1 (WEE1 G2 checkpoint kinase)
- WNT2 (Wnt family member 2)
- WNT8B (Wnt family member 8B)

Study: PMID:15705876
Link: http://genesigdb.org/genesigdb/signaturedetail.jsp?signatureId=15705876-TableS6
